Organism: Mus musculus
Source: Gene Ontology annotations
Aspect: molecular function
Evidence codes: IEA electronic annotation; ISO sequence orthology; ISS sequence or structural similarity

Genes annotated directly (1):
- Pck1 (phosphoenolpyruvate carboxykinase 1, cytosolic): enables, ISS; IEA; ISO

GO term: protein serine kinase activity (using GTP as donor)
Catalysis of the reactions: GTP + L-seryl-[protein] = GDP + H+ + O-phospho-L-seryl-[protein].
Identifier: GO:0106264
Parent terms: is a protein kinase activity
